regulation of mrna processing
Homo sapiens, Harmonizome dataset GO Biological Process Annotations 2015

Any process that modulates the frequency, rate or extent of mRNA processing, those processes involved in the conversion of a primary mRNA transcript into a mature mRNA prior to its translation into polypeptide. (Gene Ontology, GO_0050684)

Link: http://amigo.geneontology.org/amigo/term/GO:0050684
Set type: biological process

Genes (91):
- WTAP (WT1 associated protein)
- LEO1 (LEO1 component of Paf1/RNA polymerase II complex)
- LMNTD2 (lamin tail domain containing 2)
- C1QBP (complement C1q binding protein)
- SF3A1 (splicing factor 3a subunit 1)
- SRSF7 (serine and arginine rich splicing factor 7)
- CNOT7 (CCR4-NOT transcription complex subunit 7)
- CDC73 (cell division cycle 73)
- RBMX (RNA binding motif protein X-linked)
- AGO2 (argonaute RISC catalytic component 2)
- U2AF2 (U2 small nuclear RNA auxiliary factor 2)
- MBNL1 (muscleblind like splicing regulator 1)
- SRPK2 (SRSF protein kinase 2)
- CNOT1 (CCR4-NOT transcription complex subunit 1)
- BTG2 (BTG anti-proliferation factor 2)
- SFSWAP (splicing factor SWAP)
- CDK11B (cyclin dependent kinase 11B)
- SLC39A5 (solute carrier family 39 member 5)
- ZFP64 (ZFP64 zinc finger protein)
- TNRC6B (trinucleotide repeat containing adaptor 6B)
- SRRM4 (serine/arginine repetitive matrix 4)
- CELF6 (CUGBP Elav-like family member 6)
- SF3B4 (splicing factor 3b subunit 4)
- RBM5 (RNA binding motif protein 5)
- RBFOX2 (RNA binding fox-1 homolog 2)
- NSRP1 (nuclear speckle splicing regulatory protein 1)
- HMX2 (H6 family homeobox 2)
- SRSF9 (serine and arginine rich splicing factor 9)
- RBFOX3 (RNA binding fox-1 homolog 3)
- TNRC6C (trinucleotide repeat containing adaptor 6C)
- SUPT6H (SPT6 homolog, histone chaperone and transcription elongation factor)
- HNRNPA2B1 (heterogeneous nuclear ribonucleoprotein A2/B1)
- IWS1 (interacts with SUPT6H, CTD assembly factor 1)
- CELF4 (CUGBP Elav-like family member 4)
- SNRNP70 (small nuclear ribonucleoprotein U1 subunit 70)
- DDX5 (DEAD-box helicase 5)
- CPEB3 (cytoplasmic polyadenylation element binding protein 3)
- THRAP3 (thyroid hormone receptor associated protein 3)
- SAP18 (Sin3A associated protein 18)
- TIA1 (TIA1 cytotoxic granule associated RNA binding protein)
- RBM8A (RNA binding motif protein 8A)
- PTBP1 (polypyrimidine tract binding protein 1)
- RBMY1A1 (RNA binding motif protein Y-linked family 1 member A1)
- BARD1 (BRCA1 associated RING domain 1)
- ZC3H14 (zinc finger CCCH-type containing 14)
- SRSF10 (serine and arginine rich splicing factor 10)
- CCNB1 (cyclin B1)
- SRPK1 (SRSF protein kinase 1)
- PRPF19 (pre-mRNA processing factor 19)
- RBM11 (RNA binding motif protein 11)
- SNW1 (SNW domain containing 1)
- PTBP3 (polypyrimidine tract binding protein 3)
- CPSF4 (cleavage and polyadenylation specific factor 4)
- SUPT5H (SPT5 homolog, DSIF elongation factor subunit)
- CCNT1 (cyclin T1)
- CTR9 (CTR9 component of Paf1/RNA polymerase II complex)
- ZFP36 (ZFP36 zinc finger CCCH-type)
- JMJD6 (jumonji domain containing 6, arginine demethylase and lysine hydroxylase)
- POLR2G (RNA polymerase II subunit G)
- MAGOH (mago homolog, exon junction complex subunit)
- HSPA8 (heat shock protein family A (Hsp70) member 8)
- RBM25 (RNA binding motif protein 25)
- SRSF12 (serine and arginine rich splicing factor 12)
- CWC22 (CWC22 spliceosome associated protein)
- NCBP1 (nuclear cap binding protein subunit 1)
- AHCYL1 (adenosylhomocysteinase like 1)
- RBM4 (RNA binding motif protein 4)
- PABPN1 (poly(A) binding protein nuclear 1)
- SRSF1 (serine and arginine rich splicing factor 1)
- CDK11A (cyclin dependent kinase 11A)
- PTCD2 (pentatricopeptide repeat domain 2)
- TMBIM6 (transmembrane BAX inhibitor motif containing 6)
- RNPS1 (RNA binding protein with serine rich domain 1)
- SRSF4 (serine and arginine rich splicing factor 4)
- CDK9 (cyclin dependent kinase 9)
- MYOD1 (myogenic differentiation 1)
- RNF40 (ring finger protein 40)
- TOB1 (transducer of ERBB2, 1)
- CELF3 (CUGBP Elav-like family member 3)
- RBM42 (RNA binding motif protein 42)
- OBI1 (ORC ubiquitin ligase 1)
- PAF1 (PAF1 component of Paf1/RNA polymerase II complex)
- DAZAP1 (DAZ associated protein 1)
- TRA2B (transformer 2 beta homolog)
- SRSF6 (serine and arginine rich splicing factor 6)
- RBM15B (RNA binding motif protein 15B)
- MBNL2 (muscleblind like splicing regulator 2)
- NELFE (negative elongation factor complex member E)
- RNF20 (ring finger protein 20)
- DYRK1A (dual specificity tyrosine phosphorylation regulated kinase 1A)
- PABPC1 (poly(A) binding protein cytoplasmic 1)
